Factor: Cap-H2 (Chromosome associated protein H2)
Organism: Drosophila melanogaster
Source: GTRD 18.06 (part 1 of 2)
Method: at least one ChIP-seq meta-cluster of the factor in the promoter, -1000 to +100 bp from the transcription start site

Bound genes (6140):
128up, 14-3-3epsilon, 14-3-3zeta, 140up, 4E-T, 5PtaseI, a10, a6, Aasdh, Aatf, Abca3, ABCB7, Abcd1, Abcd3, Abi, Abl, Abp1, abs, Acadvl, Acat1, Acat2, Acbp1, ACC, Acf, achi,
Ack, Ack-like, Acn, ACOX1, Acsl, Act42A, Actbeta, Actn, ACXD, Acyp2, Ada, Ada2a, Ada2b, Ada3, Adar, Adat1, Adck5, ADD1, Adf1, AdipoR, Adk2, Adk3, adp, Adsl, Adss,
Aduk, Aef1, Afg3l2, aft, Afti, ago, AGO1, AGO2, AGO3, Agpat1, Agpat2, Agpat3, Agpat4, Agps, agt, Ahcy, AhcyL1, AIF, AIMP1, AIMP2, AIMP3, Ak2, Ak6, Akap200, akirin,
Akr1B, Akt, Aladin, AlaRS, AlaRS-m, Alas, alc, Aldh-III, Alg-2, Alg1, Alg10, Alg11, Alg12, Alg13, Alg14, Alg2, Alg3, Alg7, Alg9, Alh, alien, ALiX, AlkB, Alms1a, Alp1,
Alp12, alph, alpha-Cat, alpha-Catr, alpha-Man-Ia, alpha-Man-Ib, alpha-Man-IIa, alpha-Man-IIb, alpha-PheRS, alpha-Spec, alpha4GT1, alphaSnap, alphaTub84B, Alr, Als2, alt, AMPdeam, Amph, AMPKalpha, amrt, amx, ana1, ana2, ana3, Ance,
anchor, angel, Ank, Ankle2, Ankrd49, anne, Anp, Ant2, AnxB11, AnxB9, Aos1, AP-1-2beta, AP-1gamma, AP-1mu, AP-1sigma, AP-2alpha, AP-2mu, AP-2sigma, Apc, ApepP, aPKC, Apl, apolpp, app, APP-BP1,
Appl, Aprt, Aps, apt, Apt1, Aptx, AQP, Arc42, Archease, Arf1, Arf4, Arf6, ArfGAP1, ArfGAP3, Arfip, Arfrp1, Arglu1, Argp, ArgRS, ArgRS-m, ari-1, ari-2, Arl1, Arl2, Arl4,
Arl5, Arl6IP1, Arl8, armi, Arms, Arp1, Arp10, Arp2, Arp3, Arp5, Arp53D, Arp6, Arp8, Arpc1, Arpc2, Arpc3A, Arpc3B, Arpc4, Arpc5, arr, Ars2, Art1, Art4, Art7, Art8,
Arts, Arv1, arx, Asap, Asator, Asciz, asf1, ash1, ash2, Ask1, asl, AsnRS, AsnRS-m, asp, AspRS, AspRS-m, asrij, asRNA:CR42254, asRNA:CR42547, asRNA:CR42871, asRNA:CR43425, asRNA:CR43463, asRNA:CR43467, asRNA:CR43470, asRNA:CR43629,
asRNA:CR43730, asRNA:CR43786, asRNA:CR43824, asRNA:CR43864, asRNA:CR43889, asRNA:CR43916, asRNA:CR43933, asRNA:CR44019, asRNA:CR44030, asRNA:CR44031, asRNA:CR44053, asRNA:CR44067, asRNA:CR44107, asRNA:CR44169, asRNA:CR44291, asRNA:CR44367, asRNA:CR44368, asRNA:CR44381, asRNA:CR44653, asRNA:CR44807, asRNA:CR44843, asRNA:CR44850, asRNA:CR44962, asRNA:CR44972, asRNA:CR44982,
asRNA:CR44989, asRNA:CR45008, asRNA:CR45009, asRNA:CR45124, asRNA:CR45139, asRNA:CR45162, asRNA:CR45264, asRNA:CR45479, asRNA:CR45481, asRNA:CR45612, asRNA:CR45806, asRNA:CR45828, asRNA:CR45874, asRNA:CR45891, asRNA:CR45895, asRNA:CR45912, asRNA:CR45925, asRNA:CR45928, asRNA:CR46038, asRNA:CR46070, asRNA:CR46093, asRNA:CR46097, asRNA:CR46104, asRNA:CR46107, asRNA:CR46262,
asRNA:CR46263, ast, AstA-R1, asun, Asx, Atac1, Atac2, Atac3, Atat, Ate1, Atf6, Atg1, Atg12, Atg13, Atg14, Atg16, Atg17, Atg18a, Atg18b, Atg2, Atg3, Atg4a, Atg5, Atg6, Atg8a,
Atg9, atl, atms, atos, Atox1, ATP6AP2, ATP7, ATP8A, Atpalpha, ATPCL, ATPsynB, ATPsynbeta, ATPsynC, ATPsynCF6, ATPsynD, ATPsyndelta, ATPsynE, ATPsynepsilonL, ATPsynF, ATPsynG, ATPsyngamma, ATPsynO, Atu, Atx2, Atxn7,
aub, aurA, aurB, aus, aux, ave, awd, Axn, Axs, Axud1, az2, B4, B52, babo, baf, bai, Baldspot, ball, bam, Bap111, Bap170, Bap55, Bap60, barc, bark,
baz, bbc, BBIP1, BBS1, bbx, bc10, BCAS2, bcd, bchs, BckdhA, BckdhB, BCL7-like, bcn92, Bcs1, Bdbt, bdg, Bdp1, bdwf, BEAF-32, beag, beg, bel, Bem46, ben, Bet1,
Bet3, Bet5, beta'COP, beta-Man, beta-PheRS, beta-Spec, beta3GalTII, beta4GalNAcTA, beta4GalT7, betaCOP, betaggt-I, betaGlu, betaNACtes5, betaTub56D, Bgb, bgcn, BHD, BI-1, bic, BicD, Bicra, bif, BigH1, bigmax, Bin1,
bin3, bisc, Bka, blanks, Blm, Blos1, Blos4, blp, blw, Bmcp, bmm, BNIP3, boca, bocks, BOD1, Boh1, Boh2, boi, bol, bon, bonsai, Boot, bora, BORCS5, BORCS6,
BORCS7, borr, botv, Br140, brat, Brca2, Brd7-9, Brd8, Bre1, Brf, brm, Brms1, brn, Bro, Brr2, Bruce, brun, brv3, BRWD3, bs, bsd, bsf, Bsg, bsk, BTBD9,
BtbVII, btd, BthD, Btk, Btnd, btz, Bub1, Bub3, BubR1, Buffy, bug, Bug22, BuGZ, Bulli, bun, bur, bves, bwa, Bx, Bx42, bys, c(2)M, c(3)G, c11.1, c12.1,
c12.2, C3G, ca, CaBP1, cact, cactin, Cad87A, Cadps, Caf1-105, Caf1-180, Caf1-55, CAH3, cal1, CalpA, CalpB, Calr, Cals, caly, Cam, CaMKI, CaMKII, Camp, cana, CanB2, Cand1,
Cap-D2, Cap-G, Cap-H2, Caper, Capr, capt, car, CASK, casp, Cat, cathD, Catsup, cav, caz, cbc, Cbl, Cbp20, Cbp80, CCDC53, Ccdc58, Ccdc85, CCHa1-R, Ccm3, CCT1, CCT2,
CCT3, CCT4, CCT5, CCT6, CCT7, CCT8, Ccz1, CD98hc, CDase, Cdc14, Cdc16, Cdc27, Cdc2rk, Cdc37, Cdc42, Cdc45, Cdc5, Cdc50, Cdc6, Cdc7, Cdep, CdGAPr, cdi, Cdk1, Cdk12,
Cdk2, CDK2AP1, Cdk5, Cdk7, Cdk8, Cdk9, cdm, Cds, Ced-12, ced-6, Cen, CenB1A, CenG1A, Cenp-C, Cep135, Cep164, Cep97, Cerk, cert, cerv, Cf2, Cfp1, Cftr, cg, CG10011,
CG10026, CG10038, CG10053, CG10055, CG10068, CG10077, CG10098, CG10137, CG10139, CG10147, CG10151, CG10165, CG10171, CG10209, CG10214, CG1024, CG10254, CG10265, CG10274, CG10286, CG10321, CG10324, CG10333, CG10336, CG10338,
CG10340, CG10341, CG10347, CG10353, CG10366, CG10375, CG10383, CG10395, CG10405, CG10413, CG10417, CG10418, CG10428, CG10431, CG10435, CG10444, CG10445, CG10462, CG10465, CG10466, CG10467, CG10470, CG10492, CG10516, CG10543,
CG10555, CG10561, CG10565, CG10576, CG10581, CG10600, CG10602, CG10616, CG10628, CG10631, CG10638, CG10646, CG10669, CG10674, CG10681, CG10731, CG10738, CG1074, CG10747, CG10802, CG10803, CG10804, CG10809, CG10853, CG10859,
CG10866, CG10874, CG10898, CG10903, CG10904, CG10914, CG10916, CG10931, CG10947, CG10948, CG10949, CG10958, CG10973, CG10979, CG10984, CG1103, CG11030, CG11035, CG1105, CG11050, CG11052, CG11076, CG11089, CG11095, CG11109,
CG11110, CG11122, CG11123, CG11125, CG11127, CG11141, CG11149, CG1116, CG11164, CG11168, CG11170, CG11178, CG11180, CG11200, CG11247, CG11248, CG11263, CG11267, CG11279, CG11307, CG11333, CG11334, CG11342, CG11357, CG11360,
CG11362, CG11367, CG11396, CG11398, CG11403, CG11409, CG11413, CG11414, CG11417, CG1142, CG11436, CG11444, CG11454, CG11456, CG11474, CG11504, CG11523, CG11537, CG11555, CG11560, CG11562, CG11563, CG11583, CG11586, CG11593,
CG11596, CG11597, CG11601, CG1161, CG11617, CG11638, CG11658, CG11674, CG11679, CG11695, CG11696, CG11699, CG1172, CG11722, CG11723, CG11737, CG11755, CG11756, CG11777, CG11779, CG11788, CG11790, CG11791, CG11807, CG11808,
CG11811, CG11839, CG11857, CG11858, CG11882, CG11885, CG11902, CG11906, CG11920, CG11927, CG11964, CG11970, CG11975, CG11980, CG11983, CG11986, CG11999, CG12010, CG12012, CG12016, CG12024, CG12025, CG12054, CG12056, CG12065,
CG12081, CG12084, CG12091, CG12093, CG12096, CG12099, CG12104, CG12106, CG12107, CG12112, CG12118, CG12121, CG12123, CG12128, CG12129, CG12134, CG12155, CG12159, CG12170, CG12177, CG12194, CG12213, CG12219, CG12236, CG12237,
CG12253, CG12259, CG12279, CG12288, CG12299, CG12301, CG12316, CG12320, CG12321, CG12325, CG1233, CG12341, CG12343, CG1236, CG12375, CG12379, CG12384, CG12391, CG12499, CG12547, CG12567, CG12576, CG12608, CG1265, CG12659,
CG12698, CG12702, CG1271, CG12713, CG12728, CG12746, CG1275, CG12766, CG12773, CG12795, CG12811, CG12818, CG12848, CG12849, CG12851, CG12863, CG12877, CG12883, CG12895, CG12909, CG12920, CG12929, CG12945, CG12948, CG12974,
CG12986, CG12991, CG13001, CG13005, CG13014, CG13016, CG13018, CG13032, CG1307, CG13088, CG1309, CG13096, CG13097, CG13123, CG13148, CG13151, CG1316, CG1317, CG13175, CG13177, CG13185, CG13192, CG13204, CG13220, CG13295,
CG13319, CG13326, CG13334, CG13339, CG13344, CG13364, CG13365, CG13369, CG13373, CG13380, CG13384, CG13392, CG13398, CG13430, CG1344, CG13484, CG13501, CG13531, CG1354, CG13551, CG13560, CG13585, CG13599, CG1360, CG13601,
CG13603, CG13605, CG13609, CG13623, CG13625, CG13630, CG13667, CG13671, CG13689, CG13690, CG13692, CG1371, CG13742, CG13748, CG13751, CG13760, CG13766, CG13771, CG13775, CG13784, CG13806, CG13807, CG13850, CG13876, CG13887,
CG13896, CG13901, CG13917, CG13926, CG13955, CG13970, CG13994, CG14005, CG14036, CG14043, CG1407, CG14073, CG14074, CG14102, CG14104, CG14130, CG14135, CG1416, CG14174, CG1418, CG14182, CG14194, CG14200, CG14210, CG14220,
CG14223, CG14229, CG14230, CG14232, CG14244, CG14252, CG14270, CG14286, CG14292, CG14309, CG14312, CG14314, CG14322, CG14339, CG14352, CG1440, CG14408, CG14411, CG14414, CG14434, CG14435, CG14440, CG14441, CG14442, CG14450,
CG14464, CG14478, CG14480, CG14483, CG14543, CG14545, CG14561, CG14562, CG14610, CG14618, CG14621, CG1463, CG14630, CG14641, CG14645, CG14646, CG14650, CG14657, CG14664, CG14667, CG14671, CG14683, CG14693, CG14696, CG14710,
CG14711, CG14712, CG14715, CG14721, CG14722, CG14757, CG14764, CG14767, CG14777, CG14795, CG14803, CG14805, CG14817, CG14818, CG14829, CG1486, CG14860, CG14864, CG14879, CG14882, CG14883, CG14903, CG14907, CG1492, CG14931,
CG14965, CG14966, CG14968, CG14969, CG14971, CG14985, CG14995, CG15011, CG15012, CG15014, CG15019, CG15027, CG15073, CG15083, CG15084, CG15098, CG15099, CG15107, CG15111, CG15117, CG15118, CG15120, CG1513, CG15141, CG15160,
CG15208, CG15213, CG1523, CG15237, CG15308, CG15317, CG1532, CG15347, CG15356, CG15362, CG15375, CG15386, CG15390, CG1542, CG15432, CG15435, CG15443, CG15445, CG15456, CG15465, CG15484, CG15514, CG15525, CG15528, CG15530,
CG15533, CG15535, CG15536, CG15561, CG15601, CG15643, CG15653, CG15701, CG15706, CG1571, CG15715, CG15717, CG15739, CG15743, CG15747, CG1575, CG15760, CG15771, CG1578, CG15812, CG15814, CG1582, CG15877, CG15891, CG15908,
CG15912, CG15914, CG15916, CG15922, CG15923, CG15930, CG1598, CG1602, CG1603, CG1620, CG1622, CG1628, CG1632, CG1636, CG1637, CG1640, CG1647, CG1662, CG1663, CG1671, CG16711, CG16717, CG16721, CG16734, CG16753,
CG1677, CG16787, CG16812, CG16863, CG16865, CG16868, CG16888, CG16890, CG16896, CG16903, CG16935, CG16952, CG16953, CG16972, CG16974, CG16989, CG17002, CG17019, CG1703, CG17059, CG17065, CG17068, CG17078, CG17110, CG17127,
CG17141, CG17162, CG17163, CG17168, CG17186, CG17187, CG17202, CG17207, CG17219, CG17221, CG17224, CG17230, CG17233, CG17249, CG17264, CG17266, CG17271, CG17272, CG17292, CG17327, CG17328, CG17343, CG17359, CG17364, CG1737,
CG1738, CG17385, CG17486, CG17490, CG17493, CG1750, CG17508, CG17528, CG17562, CG17568, CG17574, CG17593, CG17597, CG17598, CG17600, CG17625, CG17636, CG1764, CG17648, CG17660, CG17681, CG17683, CG17712, CG17721, CG17734,
CG17746, CG17754, CG17768, CG17776, CG17807, CG17816, CG17834, CG17841, CG1785, CG17883, CG1792, CG17977, CG18011, CG18048, CG18081, CG1812, CG18170, CG18178, CG18213, CG1824, CG18259, CG18262, CG18273, CG18278, CG18343,
CG1840, CG18428, CG1847, CG18476, CG18508, CG18528, CG18549, CG18596, CG18659, CG18661, CG18731, CG18749, CG18809, CG18870, CG1896, CG1902, CG1910, CG1927, CG1943, CG1951, CG1965, CG1983, CG1998, CG2003, CG2004,
CG2006, CG2017, CG2059, CG2061, CG2063, CG2076, CG2100, CG2116, CG2124, CG2126, CG2129, CG2147, CG2162, CG2182, CG2186, CG2200, CG2201, CG2202, CG2211, CG2217, CG2218, CG2224, CG2225, CG2246, CG2247,
CG2260, CG2310, CG2321, CG2493, CG2519, CG2604, CG2608, CG2611, CG2614, CG2617, CG2656, CG2685, CG2691, CG2694, CG2701, CG2747, CG2765, CG2767, CG2790, CG2794, CG2811, CG2818, CG2852, CG2875, CG2887,
CG2889, CG2906, CG2909, CG2921, CG2924, CG2926, CG2931, CG2938, CG2972, CG2991, CG2993, CG30001, CG30015, CG30016, CG30020, CG30059, CG3008, CG30091, CG30094, CG30096, CG30100, CG30105, CG30108, CG30109, CG30120,
CG30122, CG30156, CG30161, CG3021, CG30289, CG30291, CG3032, CG30338, CG30344, CG30349, CG30373, CG30379, CG3038, CG30383, CG30389, CG30392, CG30394, CG3040, CG30414, CG30423, CG30427, CG3045, CG30466, CG30467, CG30484,
CG30496, CG3061, CG3065, CG3085, CG31021, CG3104, CG31041, CG31064, CG3107, CG31100, CG31109, CG31111, CG31122, CG31125, CG31126, CG31141, CG31195, CG31211, CG31220, CG31223, CG31224, CG31229, CG31249, CG31251, CG31278,
CG31301, CG31342, CG31344, CG31360, CG31365, CG31368, CG31381, CG31388, CG31441, CG31457, CG31460, CG3149, CG31493, CG31495, CG31510, CG31516, CG31522, CG31523, CG31548, CG31550, CG3156, CG31626, CG3163, CG31635, CG31636,
CG31637, CG31638, CG31643, CG3165, CG31650, CG31678, CG31688, CG31715, CG31717, CG31729, CG31743, CG31751, CG31759, CG3176, CG31776, CG31789, CG31800, CG3184, CG31855, CG31875, CG31898, CG31908, CG31917, CG31922, CG31955,
CG31957, CG31974, CG3198, CG31998, CG32017, CG32022, CG32066, CG32069, CG32075, CG32091, CG32095, CG32099, CG32100, CG32104, CG32109, CG32112, CG32147, CG32161, CG32163, CG32176, CG32195, CG32221, CG3223, CG3224, CG32243,
CG3225, CG3226, CG32262, CG32263, CG32264, CG32267, CG32276, CG32278, CG32280, CG32281, CG32313, CG32318, CG32344, CG32409, CG32425, CG32428, CG32436, CG32448, CG32452, CG32473, CG32483, CG32485, CG32486, CG3253, CG32533,
CG32536, CG32537, CG32554, CG32573, CG32576, CG32579, CG32590, CG32599, CG32625, CG32638, CG32679, CG32706, CG32708, CG32756, CG32767, CG3277, CG32772, CG32808, CG3281, CG32813, CG32814, CG32817, CG32832, CG32856, CG3294,
CG33017, CG33062, CG3308, CG3309, CG33090, CG33095, CG33096, CG33107, CG33111, CG33116, CG33144, CG33155, CG33158, CG33169, CG33170, CG33172, CG33177, CG33203, CG33217, CG33228, CG33230, CG33298, CG33303, CG33331, CG33332,
CG3335, CG3337, CG33465, CG33493, CG33494, CG33506, CG33514, CG33523, CG3356, CG3358, CG33635, CG33672, CG33679, CG3368, CG33695, CG33722, CG33774, CG33791, CG33792, CG33932, CG33941, CG33947, CG33964, CG33981, CG33995,
CG34001, CG34012, CG34015, CG34039, CG3407, CG3408, CG34125, CG34126, CG34132, CG34133, CG34140, CG34149, CG34150, CG34159, CG34163, CG34164, CG34174, CG34179, CG34183, CG34195, CG34199, CG3420, CG34200, CG34203, CG34213,
CG34228, CG34229, CG34231, CG34250, CG34288, CG34290, CG34293, CG3430, CG34308, CG34310, CG34313, CG34315, CG3434, CG34348, CG34355, CG3436, CG34376, CG34396, CG34408, CG34447, CG3448, CG3500, CG3505, CG3511, CG3520,
CG3527, CG3529, CG3534, CG3548, CG3556, CG3558, CG3566, CG3587, CG3589, CG3594, CG3609, CG3618, CG3625, CG3626, CG3631, CG3632, CG3634, CG3638, CG3651, CG3652, CG3662, CG3663, CG3698, CG3702, CG3704,
CG3719, CG3726, CG3732, CG3735, CG3740, CG3744, CG3760, CG3764, CG3776, CG3777, CG3793, CG3803, CG3808, CG3815, CG3817, CG3847, CG3857, CG3862, CG3894, CG3902, CG3907, CG3909, CG3918, CG3939, CG40045,
CG40191, CG4022, CG40228, CG4036, CG4041, CG4042, CG40439, CG4045, CG40472, CG4049, CG4069, CG4074, CG4080, CG4098, CG4101, CG41099, CG41128, CG4119, CG41378, CG4174, CG4186, CG4199, CG4210, CG42232, CG42238,
CG42239, CG42245, CG42258, CG42260, CG42271, CG4230, CG42306, CG42307, CG42324, CG42336, CG42340, CG42360, CG42361, CG42365, CG42371, CG42372, CG42374, CG42375, CG42379, CG42380, CG42381, CG42382, CG4239, CG42391, CG42445,
CG42455, CG42488, CG42495, CG42496, CG42497, CG42512, CG42516, CG42518, CG42526, CG42535, CG42536, CG42542, CG42553, CG42554, CG42568, CG42588, CG42613, CG42637, CG42671, CG42676, CG42699, CG42724, CG42726, CG42727, CG42740,
CG42748, CG42788, CG42806, CG4281, CG42813, CG4282, CG42832, CG42837, CG4287, CG4291, CG4293, CG4294, CG4297, CG43062, CG43078, CG43102, CG43155, CG43163, CG4318, CG43190, CG43191, CG43229, CG43273, CG43293, CG43317,
CG4332, CG43322, CG43342, CG43346, CG43367, CG4338, CG4360, CG4364, CG43736, CG43739, CG43783, CG43867, CG4390, CG43954, CG44000, CG44001, CG44088, CG44194, CG4424, CG44242, CG44249, CG44286, CG44303, CG4440, CG4452,
CG44532, CG4455, CG44774, CG44838, CG4502, CG45049, CG45069, CG45085, CG45086, CG45088, CG45089, CG45092, CG45099, CG45100, CG45101, CG4511, CG4537, CG4553, CG4554, CG4558, CG4565, CG4572, CG4593, CG4594, CG4596,
CG4598, CG4610, CG4611, CG4612, CG4615, CG4619, CG4622, CG4627, CG46280, CG46281, CG46303, CG46309, CG46311, CG46312, CG4645, CG4646, CG4658, CG4678, CG4679, CG4686, CG4707, CG4751, CG4768, CG4789, CG4806,
CG4820, CG4853, CG4854, CG4872, CG4880, CG4882, CG4884, CG4887, CG4896, CG4911, CG4927, CG4942, CG4949, CG4951, CG4953, CG4957, CG4968, CG4970, CG4972, CG4975, CG4984, CG5003, CG5004, CG5013, CG5021,
CG5026, CG5033, CG5056, CG5068, CG5080, CG5087, CG5098, CG5104, CG5112, CG5114, CG5116, CG5126, CG5131, CG5149, CG5174, CG5180, CG5181, CG5188, CG5191, CG5196, CG5199, CG5214, CG5235, CG5245, CG5250,
CG5262, CG5273, CG5274, CG5276, CG5281, CG5290, CG5292, CG5323, CG5327, CG5339, CG5346, CG5355, CG5359, CG5377, CG5382, CG5390, CG5412, CG5439, CG5445, CG5446, CG5447, CG5466, CG5478, CG5498, CG5500,
CG5504, CG5510, CG5515, CG5516, CG5532, CG5543, CG5554, CG5555, CG5569, CG5592, CG5611, CG5641, CG5645, CG5653, CG5664, CG5674, CG5676, CG5708, CG5715, CG5721, CG5726, CG5742, CG5746, CG5757, CG5776,
CG5787, CG5793, CG5800, CG5805, CG5808, CG5815, CG5823, CG5828, CG5846, CG5850, CG5854, CG5861, CG5877, CG5880, CG5885, CG5886, CG5902, CG5913, CG5916, CG5934, CG5946, CG5961, CG5986, CG5989, CG6005,
CG6013, CG6015, CG6040, CG6051, CG6066, CG6073, CG6083, CG6094, CG6153, CG6171, CG6178, CG6179, CG6180, CG6191, CG6195, CG6204, CG6230, CG6236, CG6254, CG6276, CG6282, CG6294, CG6299, CG6310, CG6324,
CG6325, CG6340, CG6345, CG6409, CG6418, CG6420, CG6425, CG6428, CG6443, CG6454, CG6470, CG6479, CG6511, CG6550, CG6565, CG6567, CG6583, CG6607, CG6610, CG6621, CG6638, CG6650, CG6654, CG6659, CG6664,
CG6665, CG6674, CG6683, CG6685, CG6686, CG6689, CG6693, CG6695, CG6700, CG6701, CG6707, CG6712, CG6724, CG6726, CG6729, CG6761, CG6766, CG6769, CG6788, CG6791, CG6805, CG6833, CG6843, CG6845, CG6878,
CG6923, CG6927, CG6928, CG6937, CG6961, CG6962, CG6966, CG6983, CG6984, CG6999, CG7006, CG7011, CG7029, CG7044, CG7049, CG7065, CG7071, CG7099, CG7101, CG7110, CG7115, CG7130, CG7133, CG7137, CG7139,
CG7148, CG7156, CG7166, CG7168, CG7182, CG7202, CG7208, CG7215, CG7218, CG7220, CG7222, CG7227, CG7231, CG7239, CG7246, CG7272, CG7275, CG7289, CG7322, CG7326, CG7332, CG7341, CG7352, CG7369, CG7376,
CG7379, CG7386, CG7394, CG7407, CG7430, CG7453, CG7457, CG7483, CG7484, CG7488, CG7492, CG7506, CG7518, CG7519, CG7523, CG7536, CG7544, CG7546, CG7556, CG7564, CG7565, CG7600, CG7611, CG7639, CG7646,
CG7650, CG7655, CG7656, CG7668, CG7692, CG7706, CG7707, CG7728, CG7730, CG7739, CG7741, CG7744, CG7745, CG7747, CG7755, CG7766, CG7772, CG7785, CG7789, CG7791, CG7800, CG7806, CG7810, CG7824, CG7840,
CG7849, CG7857, CG7872, CG7878, CG7879, CG7881, CG7903, CG7914, CG7920, CG7943, CG7945, CG7950, CG7963, CG7966, CG7970, CG7974, CG7985, CG7987, CG7997, CG8003, CG8004, CG8010, CG8026, CG8031, CG8032,
CG8043, CG8060, CG8064, CG8079, CG8089, CG8093, CG8097, CG8132, CG8135, CG8142, CG8149, CG8152, CG8155, CG8159, CG8173, CG8176, CG8187, CG8188, CG8191, CG8195, CG8202, CG8204, CG8206, CG8209, CG8230,
CG8237, CG8243, CG8249, CG8272, CG8281, CG8289, CG8298, CG8312, CG8314, CG8319, CG8321, CG8326, CG8379, CG8388, CG8389, CG8399, CG8401, CG8414, CG8435, CG8441, CG8460, CG8461, CG8475, CG8478, CG8490,
CG8507, CG8516, CG8520, CG8526, CG8531, CG8545, CG8569, CG8578, CG8611, CG8613, CG8617, CG8620, CG8635, CG8642, CG8668, CG8671, CG8675, CG8677, CG8679, CG8726, CG8728, CG8765, CG8768, CG8777, CG8778,
CG8788, CG8814, CG8818, CG8833, CG8834, CG8837, CG8839, CG8841, CG8858, CG8860, CG8891, CG8892, CG8908, CG8915, CG8924, CG8929, CG8939, CG8944, CG8950, CG8993, CG9003, CG9004, CG9008, CG9018, CG9044,
CG9062, CG9067, CG9068, CG9084, CG9107, CG9114, CG9117, CG9123, CG9132, CG9135, CG9147, CG9150, CG9154, CG9166, CG9171, CG9175, CG9205, CG9213, CG9215, CG9231, CG9240, CG9257, CG9281, CG9286, CG9288,
CG9300, CG9302, CG9304, CG9330, CG9344, CG9346, CG9356, CG9386, CG9391, CG9393, CG9406, CG9410, CG9426, CG9427, CG9467, CG9471, CG9485, CG9515, CG9536, CG9577, CG9578, CG9581, CG9586, CG9588, CG9590,
CG9609, CG9626, CG9630, CG9636, CG9641, CG9643, CG9662, CG9663, CG9667, CG9674, CG9705, CG9706, CG9727, CG9752, CG9775, CG9776, CG9784, CG9795, CG9799, CG9801, CG9839, CG9849, CG9853, CG9855, CG9875,
CG9886, CG9890, CG9902, CG9915, CG9917, CG9921, CG9922, CG9933, CG9945, CG9948, CG9951, CG9953, CG9986, CG9992, Charon, chb, Chc, Chchd2, Chchd3, Chd1, Chd3, CheA56a, CheB42c, CheB93a, Chi,
chic, chico, chif, chk, ChLD3, chm, Chmp1, CHMP2B, CHOp24, Chpf, Chrac-14, Chrac-16, Chro, Cht11, Cht8, Ciao1, CIAPIN1, cib, cic, cid, cindr, Cip4, Cirl, Cisd2, Ciz1,
ck, Cka, CkIalpha, CkIIalpha, CkIIalpha-i1, CkIIbeta, ckn, Cks30A, Cks85A, Clamp, Claspin, Clbn, Clc, ClC-b, ClC-c, Clic, CLIP-190, Clp, ClpP, ClpX, CLS, clu, cm, cmb, cmet,
Cmpk, Cmtr1, cn, cN-IIIB, Cnb, CNBP, cnc, cni, cnir, cnn, cno, Cnot4, CNPYb, Cnx99A, Coa7, Coa8, Cog1, Cog2, Cog6, coil, cold, colt, cona, Cont, conu,
conv, Coprox, Coq4, Coq5, Coq6, Coq7, Coq9, CoRest, Corin, corn, coro, corolla, cort, Cortactin, cos, Cox10, Cox17, COX4, COX5A, COX5B, COX6B, COX7A, COX7AL2, COX7B, COX7C,
COX8, Cp110, Cp190, cpa, cpb, Cpes, Cpr, Cpr60D, Cpsf160, Cpsf6, Cpsf73, CPT2, CR14117, CR15345, CR18166, CR18217, CR18275, CR31032, CR33221, CR33222, CR33318, CR33319, CR40190, CR42875, CR43142,
CR43158, CR43240, CR43361, CR43670, CR43671, CR43727, CR44383, CR45315, Crag, crb, crc, CrebB, Creld, crim, Crk, crm, crn, crok, crol, CROT, crp, crq, Crtc, Cse1, Csk,
Csl4, CSN1b, CSN3, CSN4, CSN5, CSN6, CSN7, CSN8, Csp, CstF50, CstF64, csul, csw, cta, CtBP, CTCF, CtIP, Ctl2, ctp, Ctr1A, Ctr9, ctrip, CtsB, CtsF, CtsK1,
CtsL1, CtsL4, Ctu1, Ctu2, Cubn2, cue, cuff, Cul1, Cul2, Cul3, Cul4, Cul5, Cul6, cup, cutlet, cv, cyc, CycA, CycB, CycB3, CycC, CycD, CycE, CycG, CycH,
CycJ, CycT, CycY, Cyfip, Cyp1, cyp33, Cyp40, Cyp6a22, Cyp6v1, cype, Cypl, cyr, CysRS, cyst, Cyt-b5, Cyt-c-p, Cyt-c1, D1, D12, D19A, D19B, d4, da, DAAM, Daao1,
Dab, Dad1, daed, dah, dao, Dap160, dare, Dark, Daxx, Dbct, dbe, dbo, Dbp45A, Dbp73D, Dbp80, DCAF12, dco, Dcp-1, DCP1, DCP2, Dcps, Dcr-2, DCTN1-p150, DCTN2-p50, DCTN3-p24,
DCTN4-p62, DCTN5-p25, DCTN6-p27, Dd, Ddrgk1, Ddx1, Ddx56, Deaf1, Debcl, defl, Dek, del, Den1, DENR, Der-1, Der-2, Dera, Desat1, Det, Df31, Dg, Dgat2, Dgkepsilon, dgo, Dgp-1,
dgrn, dgt1, dgt2, dgt3, dgt4, dgt5, dgt6, Dh44, Dhc36C, Dhc64C, dhd, Dhdds, Dhod, Dhpr, Dhps, Dhrs4, Dhx15, dia, Diap1, Diap2, Dic1, didum, Diedel, dikar, Dim1,
Dip-B, Dip-C, DIP1, DIP2, Dis3, Dis3l2, dj-1beta, Dlc90F, dlg1, Dlg5, Dlic, Dlip1, Dlip2, Dlip3, dlp, dlt, DMAP1, dmpd, dmrt93B, dmt, Dmtn, DnaJ-1, DnaJ-60, DnaJ-H, DNAlig1,
DNAlig4, Doa, dob, dock, dod, Dok, Dolk, dom, dome, dop, dor, Dora, dos, Dp, Dp1, dpa, Dpck, DPCoAC, Dph1, Dph2, Dph3, Dph4, Dph5, Dpit47, Dpm1,
Dpm2, Dpm3, DppIII, dpr14, dpr19, Dpy-30L1, Drak, Drat, dre4, Dredd, Dref, Drep2, Drep4, Drice, drk, Droj2, Dronc, drongo, drosha, Drp1, drpr, Drsl1, Drsl6, dsd, dsh,
Dsor1, Dsp1, dtn, Duba, DUBAI, dup, Dus1, Dus3, Dus4, dUTPase, dwg, dx, Dyb, Dyrk3, E(bx), E(Pc), e(r), E(var)3-9, e(y)2, e(y)2b, e(y)3, E2f1, E2f2, E5, ea,
Eaf, Eaf6, ear, eas, Eato, Eb1, ebd1, ebi, ebo, ecd, Echs1, eco, Edc3, Edem1, Edem2, EDTP, eEF1alpha1, eEF1beta, eEF1delta, eEF1gamma, eEF2, eEF5, Efa6, eff, Efr,
Egfr, egg, egh, egl, Egm, Ehbp1, eIF1, eIF1A, eIF2A, eIF2alpha, eIF2Bbeta, eIF2Bdelta, eIF2Bepsilon, eIF2beta, eIF2Bgamma, eIF3a, eIF3b, eIF3c, eIF3d1, eIF3e, eIF3f1, eIF3g1, eIF3h, eIF3i, eIF3j,
eIF3k, eIF3l, eIF4A, eIF4B, eIF4E1, eIF4E6, eIF4EHP, eIF4G1, eIF4G2, eIF4H1, eIF5, eIF5B, eIF6, Eip63E, elg1, elm, EloA, EloB, EloC, Elp1, Elp2, Elp3, Elp4, Elp5, Elp6,
Elys, ema, emb, EMC1, EMC10, EMC2A, EMC2B, EMC3, EMC4, EMC5, EMC6, EMC7, EMC8-9, emei, EMRE, ena, enc, EndoA, EndoB, EndoG, EndoGI, endos, enok, Enoph, ens,
Ent1, Ent2, Epg5, Eph, Ephrin, Epp, Eps-15, epsilonCOP, Ercc1, eRF1, eRF3, ergic53, Ero1L, ERp44, ERp60, ERR, Es2, esc, Esyt2, Etfb, Etl1, Ets96B, Ets97D, Evi5, ewg,
exd, Exd2, Exo70, Exo84, exu, ey, eyg, f-cup, fab1, Fadd, faf, Faf2, Fak, fal, FAM21, Fam92, Fancd2, FANCI, Fancl, Fancm, fand, Fatp1, fax, FBgn0001974, FBgn0010812,
FBgn0014002, FBgn0015393, FBgn0021818, FBgn0022772, FBgn0026370, FBgn0027885, FBgn0028336, FBgn0028974, FBgn0029899, FBgn0030170, FBgn0030294, FBgn0031821, FBgn0031842, FBgn0032361, FBgn0032906, FBgn0033356, FBgn0033465, FBgn0034496, FBgn0035416, FBgn0035707, FBgn0035987, FBgn0036125, FBgn0036660, FBgn0036998, FBgn0036999,
FBgn0037636, FBgn0037744, FBgn0038035, FBgn0038421, FBgn0038639, FBgn0039450, FBgn0039959, FBgn0040237, FBgn0044510, FBgn0051713, FBgn0052226, FBgn0053199, FBgn0058178, FBgn0082953, FBgn0083984, FBgn0086047, FBgn0086082, FBgn0259195, FBgn0259234, FBgn0259700, FBgn0259704, FBgn0259705, FBgn0259979, FBgn0260441, FBgn0261014,
FBgn0261353, FBgn0261381, FBgn0262511, FBgn0263740, FBgn0263755, FBgn0264751, FBgn0264816, FBgn0265182, FBgn0265189, FBgn0265190, FBgn0265193, FBgn0265434, FBgn0265988, FBgn0266421, FBgn0266452, FBgn0267727, FBgn0267912, FBgn0285962, fbl, Fbl6, Fbw5, FBXO11, Fbxo42, Fcp1, Fcp3C
